UDP-N-acetylglucosamine-dolichyl-phosphate N-acetylglucosaminephosphotransferase activity
Drosophila melanogaster, Gene Ontology annotations

Catalysis of the reaction: UDP-N-acetyl-D-glucosamine + dolichyl phosphate = UMP + N-acetyl-D-glucosaminyl-diphosphodolichol.

Identifier: GO:0003975
Synonyms: UDP-N-acetylglucosamine-dolichyl-phosphate N-acetylglucosamine-1-phosphate transferase activity
Parent terms: is a phosphotransferase activity, for other substituted phosphate groups
Aspect: molecular function
Evidence codes: IBA biological aspect of ancestor; IEA electronic annotation; ISS sequence or structural similarity

Genes annotated directly (1):
- Alg7 (Alg7 dolichyl-phosphate N-acetylglucosaminephosphotransferase): enables, IEA; ISS; IBA
